Gene set: 18722011-SuppTable2j
Species: Homo sapiens
Database: Harmonizome dataset GeneSigDB Published Gene Signatures
Study: PMID:18722011
Link: http://genesigdb.org/genesigdb/signaturedetail.jsp?signatureId=18722011-SuppTable2j
Set type: PubMedID
Association: gene-PubMedID associations by PubMedID of publication reporting gene signature
Measurement: association by data aggregation

Genes (75):
- ADNP2 (ADNP homeobox 2)
- ASCL3 (achaete-scute family bHLH transcription factor 3)
- BCAS2 (BCAS2 pre-mRNA processing factor)
- BMAL2 (basic helix-loop-helix ARNT like 2)
- CEBPZ (CCAAT enhancer binding protein zeta)
- CLOCK (clock circadian regulator)
- CNOT2 (CCR4-NOT transcription complex subunit 2)
- COPS2 (COP9 signalosome subunit 2)
- DDX24 (DEAD-box helicase 24)
- ELF5 (E74 like ETS transcription factor 5)
- ELL (elongation factor for RNA polymerase II)
- EP400 (E1A binding protein p400)
- FOXK2 (forkhead box K2)
- GLI2 (GLI family zinc finger 2)
- GTF2B (general transcription factor IIB)
- HDAC6 (histone deacetylase 6)
- HOXC11 (homeobox C11)
- IGHMBP2 (immunoglobulin mu DNA binding protein 2)
- IKBKG (inhibitor of nuclear factor kappa B kinase regulatory subunit gamma)
- IRF4 (interferon regulatory factor 4)
- L3MBTL1 (L3MBTL histone methyl-lysine binding protein 1)
- LIMD1 (LIM domain containing 1)
- MAGOH (mago homolog, exon junction complex subunit)
- MBD2 (methyl-CpG binding domain protein 2)
- MBD3 (methyl-CpG binding domain protein 3)
- MED1 (mediator complex subunit 1)
- MED4 (mediator complex subunit 4)
- MEF2D (myocyte enhancer factor 2D)
- MSL3 (MSL complex subunit 3)
- MTF1 (metal regulatory transcription factor 1)
- NR1H3 (nuclear receptor subfamily 1 group H member 3)
- NR6A1 (nuclear receptor subfamily 6 group A member 1)
- NUDT21 (nudix hydrolase 21)
- PAPOLA (poly(A) polymerase alpha)
- PGAP4 (post-GPI attachment to proteins GalNAc transferase 4)
- PKNOX1 (PBX/knotted 1 homeobox 1)
- POLRMT (RNA polymerase mitochondrial)
- QKI (QKI, KH domain containing RNA binding)
- RAD54L (RAD54 like)
- RASSF7 (Ras association domain family member 7)
- RBM14 (RNA binding motif protein 14)
- RBM4B (RNA binding motif protein 4B)
- RFX5 (regulatory factor X5)
- RPF1 (ribosome production factor 1 homolog)
- RYBP (RING1 and YY1 binding protein)
- SERTAD2 (SERTA domain containing 2)
- SF3A2 (splicing factor 3a subunit 2)
- SFSWAP (splicing factor SWAP)
- SIN3B (SIN3 transcription regulator family member B)
- SIRT3 (sirtuin 3)
- SMARCC2 (SWI/SNF related BAF chromatin remodeling complex subunit C2)
- SMARCD1 (SWI/SNF related BAF chromatin remodeling complex subunit D1)
- SMARCE1 (SWI/SNF related BAF chromatin remodeling complex subunit E1)
- SP100 (SP100 nuclear body protein)
- SRCAP (Snf2 related CREBBP activator protein)
- TAF6L (TATA-box binding protein associated factor 6 like)
- TCF20 (transcription factor 20)
- TCF25 (TCF25 ribosome quality control complex subunit)
- TEAD4 (TEA domain transcription factor 4)
- TFCP2L1 (transcription factor CP2 like 1)
- TIMELESS (timeless circadian regulator)
- TRIP11 (thyroid hormone receptor interactor 11)
- VDR (vitamin D receptor)
- VEZF1 (vascular endothelial zinc finger 1)
- ZFHX4 (zinc finger homeobox 4)
- ZFPL1 (zinc finger protein like 1)
- ZFX (zinc finger protein X-linked)
- ZKSCAN4 (zinc finger with KRAB and SCAN domains 4)
- ZMYM2 (zinc finger MYM-type containing 2)
- ZNF236 (zinc finger protein 236)
- ZNF281 (zinc finger protein 281)
- ZNF337 (zinc finger protein 337)
- ZNF419 (zinc finger protein 419)
- ZNF580 (zinc finger protein 580)
- ZNF75D (zinc finger protein 75D)
